Organism: Homo sapiens
Source: DisGeNET, all sources
Class: Neoplastic Process

Score below 0.1, mostly text-mined (32):
GPC1, MUC4, BAP1, MSLN, AQP1, CALB2, CDKN2A, CEACAM5, CLDN4, VCAN, DAB2, DES, ETFA, HSPG2, MCAM, MMP2, MUC1, SLC2A1, NKX2-1, TRIP6, VHL, WT1, PAX8, IGF2BP3, CLDN15,
EFEMP2, BPNT2, IMP3, ITLN1, VSIR, SPPL2A, MUC21

Disease: Epithelioid mesothelioma, malignant
UMLS: C0862312
